Organism: Escherichia coli K-12
Source: Gene Ontology annotations
Aspect: molecular function
Evidence codes: IBA biological aspect of ancestor; IDA direct assay; IEA electronic annotation

Genes annotated directly (2):
- ndk: enables, IDA PMID:214126; IEA; IBA
- adk (adenylate kinase): enables, IDA PMID:8650159; IBA

GO term: nucleoside diphosphate kinase activity
Catalysis of the reaction: ATP + nucleoside diphosphate = ADP + nucleoside triphosphate.
Identifier: GO:0004550
Synonyms: nucleoside-diphosphate kinase activity
Parent terms: is a phosphotransferase activity, phosphate group as acceptor; is a nucleobase-containing compound kinase activity
